Set: negative regulation of angiogenesis
Species: Homo sapiens
Database: Harmonizome dataset GO Biological Process Annotations 2025
Description: Any process that stops, prevents, or reduces the frequency, rate or extent of angiogenesis. (Gene Ontology, GO_0016525)
Link: http://amigo.geneontology.org/amigo/term/GO:0016525
Set type: biological process
Association: gene-biological process associations from curated gene annotations
Measurement: association by literature curation

Genes (94):
CXCR3 PF4 PDE3B THBS1 AMOT SLC48A1 YJEFN3 NPPB SARS1 TNMD STAT1 FOXC1 SHC1 KRIT1 HGS GTF2I ZNF354C HLA-G GDF2 NAXE CREB3L1 DAB2IP CXCL10 PTPRM SEMA3E
CD160 MECP2 CCN6 RELA STAB1 QKI CLDN5 ROCK2 ISM1 FOXO4 HHEX TNF DCN APOH SERPINE1 HSPG2 ATP2B4 PML ECSCR ALOX5 VASH1 SEMA6A ADGRB1 FASLG RGCC
ANGPT4 CD36 CTNND1 SPRED1 SYNJ2BP FOXJ2 TEK NPR1 SPARC EMILIN1 CCR2 HOXA5 COL4A2 TGFB2 ROCK1 COL4A3 EPN2 EFNA3 THBS2 SLC12A2 PPARG GHRL SPINK5 KLF4 CNMD
KLKB1 SULF1 IL17F E2F2 AGO1 PTPN6 KLF2 SERPINF1 GDNF PGK1 MINAR1 EPN1 SPRY2 THBS4 CTNNB1 ADAMTS9 PIK3CB PRL ADAMTS1
